Organism: Homo sapiens
Source: Enrichr library PFOCR Pathways 2023
Set type: genes read from a pathway figure of a published paper
Resource: https://pfocr.wikipathways.org/

Genes (9):
- ATG3 (autophagy related 3)
- BNIPL (BCL2 interacting protein like)
- BNIP3 (BCL2 interacting protein 3)
- ATF4 (activating transcription factor 4)
- ATG7 (autophagy related 7)
- ULK1 (unc-51 like autophagy activating kinase 1)
- BNIP3L (BCL2 interacting protein 3 like)
- ATG12 (autophagy related 12)
- ATG5 (autophagy related 5)

Set: PMC5546320 F5
Study: PMC5546320
